iModulon: Unchar-3 iModulon
Species: Pseudomonas syringae pv. tomato DC3000
Database: iModulonDB, dataset modulome
Function: phoP/phoQ two component system, phosphate ABC transporter, pyruvate dehydrogenase, pbpG
Category: Uncharacterized
Method: independent component analysis of an RNA expression compendium
Expression variance explained: 0.20%

Member genes:
- PSPTO_1201: YXWGXW repeat-containing protein [Function unknown]
- PSPTO_1678: hypothetical protein
- PSPTO_1679: response regulator [Transcription]
- phoQ (PSPTO_1680): HAMP domain-containing protein [Signal transduction mechanisms]
- poxB (PSPTO_2510): ubiquinone-dependent pyruvate dehydrogenase [Energy production and conversion]
- pbpG (PSPTO_2681): D-alanyl-D-alanine endopeptidase [Cell wall/membrane/envelope biogenesis]
- pstS (PSPTO_3269): phosphate ABC transporter substrate-binding protein PstS [Inorganic ion transport and metabolism]
- PSPTO_5175: DUF3455 domain-containing protein [Function unknown]
